enzyme binding
Saccharomyces cerevisiae S288C, Gene Ontology annotations

Binding to an enzyme, a protein with catalytic activity.

Identifier: GO:0019899
Parent terms: is a protein binding
Child terms with annotated genes: protease binding (1); adenylate cyclase binding (1); kinase binding (40); phosphatase binding (17); histone deacetylase binding (4); ubiquitin-like protein ligase binding (20); ubiquitin-like protein conjugating enzyme binding (6); DNA topoisomerase binding (1); GTPase binding (46); ATPase binding (6); RNA polymerase binding (38); DNA polymerase binding (1)
Aspect: molecular function
Evidence codes: EXP inferred from experiment; IPI physical interaction

Genes annotated directly (3):
- VPS74 (Vps74p): enables, IPI with MNN2 (has input MNN2) PMID:18410729; IPI with KRE2 (has input KRE2) PMID:18410729; IPI with OCH1 (has input OCH1) PMID:18410729; IPI with MNN5 (has input MNN5) PMID:18410729
- PDS1 (securin): enables, IPI with ESP1 (has input ESP1) PMID:11149918; IPI with ESP1 (has input ESP1) PMID:9635435
- HSP82 (Hsp90 family chaperone HSP82): enables, EXP (has input UniProtKB:Q14318) PMID:28278223

Further genes annotated to more specific terms (180):
ADR1, AFI1, ALY1, ALY2, AMN1, ART10, ART5, ASC1, ATG11, BCH1, BCY1, BDF1, BDF2, BET2, BET4, BNI1, BNR1, BPH1, BRF1, CDC28, CDC37, CDC42, CDC53, CDC73, CHS5,
CLG1, CMD1, CNB1, CRM1, CRP1, CSE1, CSR2, CSS1, CTR9, CUE5, CUL3, CYC8, DCK1, DCN1, DEP1, DON1, DPB11, DST1, ECM21, ELF1, ESS1, EXO70, GAC1, GAL11, GAL83,
GCN1, GCN4, GIC1, GIC2, GIP1, GIP2, GIP3, GIP4, HEL1, IPA1, ISC10, ITT1, KAP114, KAP120, KAP123, KAP95, LAS17, LDB19, LEO1, LOS1, MAF1, MCD1, MDG1, MED11, MOG1,
MRS6, MTR10, MUK1, MYO2, NMD5, NPL3, NTF2, NUP116, NUP2, PAF1, PAI3, PCF11, PCL1, PCL10, PCL2, PCL5, PCL6, PCL7, PCL8, PCL9, PDP3, PHO80, PIG1, PIG2, RAP1,
RCN1, RGR1, RHO1, RHO2, RHO3, RHO4, RHO5, RIM8, RLM1, RLP24, RNA1, ROD1, ROG3, RPN2, RPT1, RPT4, RPT6, RRN3, RTF1, RTR1, RTR2, RTT101, RTT103, RUD3, SAP155,
SAP185, SAP190, SAP4, SCD5, SDS3, SEC15, SEC3, SGM1, SGS1, SIP1, SIP2, SKO1, SMC3, SMT3, SNA3, SNF4, SPN1, SPT15, SPT4, SPT5, SRB2, SRO7, SRV2, SSK1, STE4,
STE5, STF1, STV1, SUA7, SXM1, TEF1, TEF2, TFA1, TFA2, TFB3, TFB5, TFG1, TFG2, TIF11, TUP1, UBX5, VAM6, VPH1, VPS3, VPS41, VPS8, VPS9, WHI2, YDR131C, YIP4,
YIP5, YPD1, YPI1, YPR089W, YRB1
